# hyperphenylalaninemia due to DNAJC12 deficiency

Organism: Homo sapiens
Source: GenCC gene-disease validity submissions

Genes (1):
- DNAJC12 (DnaJ heat shock protein family (Hsp40) member C12): definitive (autosomal recessive, ClinGen) PMID:28132689 PMID:28794131; strong (autosomal recessive, Labcorp Genetics (formerly Invitae)) PMID:28132689 PMID:28794131; supportive (autosomal recessive, Orphanet) PMID:28132689; strong (autosomal recessive, G2P) PMID:28132689; 1 more

Identifier: MONDO:0044304
